Transcription factor: ALX3 (ALX homeobox 3)
Species: Homo sapiens
Database: ChEA3 tissue library, pancreas
Content: genes co-expressed with the factor in samples of this tissue

Co-expressed genes (300):
ULBP3, ABC13-48559800H2.1, TSSK5P, UBQLN4, WDR88, CDK16, MKS1, AHCY, SMARCD2, HSD17B1P1, CPOX, EPOP, ATP5MF-PTCD1, ASIC1, NCAPD2, ERCC3, TMEM185B, CARM1, LMNB2, EFTUD2, KIRREL1, GEMIN4, CAD, SIGMAR1, DNAAF5,
FOXD2, ISL2, PFAS, NDC1, PPP2R5D, AC093724.2, COLGALT1, UBA1, MCIDAS, FGD1, MTOR, CKAP5, TRAP1, LBR, SPATA25, PHF13, SNRNP200, RP11-598P20.3, SLC38A2, USP5, DCAF7, EGFR, GCN1, GART, TAF6,
ZNF217, TMEM221, PHLDA1, NUP160, ZBTB12, SF3B3, RP11-565P22.6, HEATR1, MCTS2, AKR7A2P1, LMNB1, KHSRP, BCAR3, GANAB, ALG1L13P, ACACA, TFAP2A, POGLUT3, SSRP1, SLC5A3, C10orf62, SUGCT, MCM7, GTF2H4, ADIPOR2,
TIMELESS, SIX4, NUP205, NONO, NEMP1, PIGS, ERCC2, NT5E, ADAM17, TM9SF4, PPM1G, DARS2, HNRNPA1P10, MMS19, ELK1, RGS9BP, ANKRD13B, GEMIN5, YAP1, ZMYM3, CSPG5, SAE1, LAS1L, EIF2S3, LRPPRC,
PRKCSH, NACC1, ERFE, DHCR7, SLC35B2, IGF2BP2, HIPK4, RTL10, UBE2CP2, CTB-52I2.4, XPO5, TUFM, OPRL1, BAG6, NUP188, GTF3C2, IMMT, RFWD3, FASN, CABLES2, HCFC1, CDC25A, HSFX1, SHMT2, SLC7A5P1,
KRT8P10, FANCE, IL9RP3, DPAGT1, RHOQP1, USP28, ZBTB9, ENTREP3, EIF3C, NSD2, POFUT1, DOLPP1, OTX1, NFRKB, NR2F1, NUP210, RUMY3, TMEM123, USP10, EIF4G1, HDAC3, SLC38A1, SHC1, RP11-80H5.5, FAM53A,
PRRC2A, PAICS, PRMT5, MCM6, ALDH4A1, C1QL4, PPRC1, ATIC, CPSF4, PTBP1, LARS2, HASPIN, IRS1, DDX42, CIT, SEPHS1, PHGDH, DDX12P, HOXB8, TSSK6, HNRNPA1P49, PPT2, FMNL2, VARS1, IGF2BP3,
MSH2, RRP1B, RNF26, CDC25B, SPDYE12, AP2B1, SEMA3A, ANKRD50, PRKDC, HCN2, ICAM5, CNN2P9, CNOT6, SPRY4, CDCA7L, SEMA3C, EPHX4, SLC5A6, TEX19, PRDM8, XXYLT1, MTHFD1, DOLK, RP13-39P12.2, C1orf226,
MYC, ANKRD52, SMYD5, ANAPC1, RP1-130H16.18, SLC39A10, CAMKK2, IARS2, RP11-575G13.2, ZSWIM3, DUSP5P1, EEF2, RP11-178C3.8, RYK, CYB5B, SNX18P7, NPAS1, VANGL1, ELAC2, LTB4R2, TCFL5, PYGB, GOT2, HDAC1, FAM86JP,
SBK3, PDCD11, AC011290.5, SIX1, WDR5, RP11-550F7.1, PLOD1, PSMD3, WDHD1, TOP1MT, SLC19A1, DNAJC11, LARP4B, SNAPC2, DLX4, ZIC5, OGDH, CRTAP, FAM220CP, HNRNPLP2, RCC2, TMPO, PYCR1, KIFC1, UHRF1,
TRERF1, SMARCD1, NOLC1, DTL, BTN2A3P, PKM, TWNK, ADCY3, USP11, CDK2, ZNF202, CDT1, ZW10, TRIM62, SLC1A5, ZIC2, UBQLN4P1, CSE1L, SLC71A2, MEN1, DLST, MYBBP1A, ADSS2, FOXK2, TUBB,
DHCR24, NCAPD3, ADGRG6, HDHD5, POLDIP3, CCT3, DLX1, RGMB, RAD54L, POLR1B, EREG, MSTO2P, MCM2, FOXO3B, MCCC2, TTI1, SFRP1, CNOT1, TP53, AMMECR1, RP11-1223D19.2, FKBP10, PLK4, KIF2C, BCORL1
